# rosemarinic acid

Organism: Homo sapiens
Source: Harmonizome dataset CTD Gene-Chemical Interactions
Set type: chemical
Association: gene-chemical associations by manual literature curation
Measurement: association by literature curation

Genes (8):
BAX, NFKBIA, BCL2, CASP9, RELA, CASP1, CASP3, AIFM1

Link: http://ctdbase.org/detail.go?type=chem&acc=C530393
